GOBP_ORGANIC_HYDROXY_COMPOUND_TRANSPORT
Homo sapiens, MSigDB 2026.2.Hs, GO biological process

organic hydroxy compound transport

Exact source: GO:0015850

Members (281):
TTC39B, SLC29A4, PON1, SYT4, NR1H2, MIR27A, OSBPL3, SLC16A3, VPS54, MIR145, ADORA2A, ABCC11, SLC44A1, ABCA8, MSR1, AKR1C1, CD36, EMB, MAPK15, MIP, MYB, STX1A, KCNA2, GAL, C1QTNF1,
AQP11, RALBP1, SLC10A1, SIRT1, NR1H3, MIR148A, MIR9-1, OSBPL1A, SPP1, GHSR, SLCO1B7, SOAT2, SLC10A2, GPS2, MTTP, SLC51A, PLA2G2A, CHRNB2, VIP, AQP9, GRK2, FLVCR2, APOA2, AQP1, SOAT1,
SLC18A2, SHH, GDNF, LIPC, MIR33A, SLC51B, SLC22A1, LRP1, ABCB11, CETP, SLC6A3, STAR, ABCG5, DAB2, SYT7, SLC18B1, MIR93, OSBP, STARD4, CRH, RBP4, SLC10A3, SLC5A7, MIR144, SLC5A11,
SLCO1B3-SLCO1B7, ABCA3, CLU, TMEM245, NCOA2, DCTN1, MIR185, DRD4, ABCC3, LDLR, AGTR1, VAPB, VPS53, LCAT, PIP4K2A, SLC19A2, ITGB3, ANXA2, ABCG8, ACTB, RXRA, SLC5A1, PLTP, LDLRAP1, PNOC,
SLC44A3, GRAMD1A, SLC44A4, PTCH1, PPARG, NFKBIA, APOC1, GSK3A, SLC5A3, DTNBP1, AQP2, STRA6, CEACAM1, NPC2, AQP7, ACACB, ABCA5, TMEM97, MIR613, MIR26A1, EEPD1, DRD2, ADRA2A, MIR33B, ABCA4,
CXCL12, KCNK9, SLC49A4, OSBPL9, APOM, KCNQ1, OSBPL2, SLCO1B1, SLC22A2, LILRB1, MIR128-1, ADIPOQ, SLC27A5, GRAMD1B, GSK3B, PLA2G10, CHRNA6, FFAR3, SLC2A13, FLVCR1, TAC1, STARD3NL, ATP8B1, YJEFN3, ABCB4,
STX12, CHRNA4, MIR17, BMP6, SNCA, VPS52, ABCA1, SLC75A1, SLC16A7, GABBR1, APOA1, LAMTOR1, ABCA12, ARV1, AQP10, ABCC2, ADRA2C, SLC22A3, GHRL, HTR2A, NCOA1, NPC1L1, NMB, ECRG4, DRD3,
TSPO2, EGF, MIR130B, TSPO, WNK4, ARL8B, RILP, AQP7B, ABAT, NFKB1, SLC18A1, SLC10A4, SCP2, TREM2, MIR301B, MAPK3, ADRA2B, CRHR1, MIR302A, PCSK9, MIR758, APOB, ADORA3, SLC10A5, VAPA,
NAXE, P2RY1, FCER1G, OSBPL6, ABCD3, OSBPL5, AGT, OXT, ABCG1, APOE, MPO, STARD5, ABCA13, ABCA2, OSBPL7, SLC44A5, SLCO1B3, CAV1, SLC26A6, CHGA, GPM6B, SREBF2, ABCC4, MIR19B1, DRD1,
RAB7A, OPRK1, APOC2, SLC18A3, SLC6A4, NR1H4, SERAC1, SLC5A8, SYT11, ABCG4, CES1, VPS4A, SLC6A2, TSKU, GRAMD1C, VPS51, APOC3, SLC16A8, RELCH, CYP19A1, GALR1, GRM2, TPCN2, SLC44A2, HTR1A,
SYK, NOS1, ZDHHC8, SLCO1C1, SLCO1A2, SLC19A3, SCARB1, TOR1A, HTR1B, SLC16A1, AQP3, AKR1C4, FGF20, LIPG, RAB3B, SLC10A6, APOA5, SYT1, CARTPT, GRM5, NPC1, PRKN, KCNB1, NUS1, MIR27B,
MIR206, STARD3, ABCA7, SLC5A12, APOA4, SLC22A24
